Organism: Homo sapiens
Source: miEAA, GO Annotations indirect mature

microRNAs (329):
hsa-miR-892a, hsa-miR-7854-3p, hsa-miR-6077, hsa-miR-6880-5p, hsa-miR-125b-5p, hsa-miR-194-3p, hsa-miR-7110-3p, hsa-let-7c-5p, hsa-miR-5011-5p, hsa-miR-520d-3p, hsa-miR-300, hsa-miR-4290, hsa-miR-4791, hsa-miR-603, hsa-miR-302d-5p, hsa-miR-185-5p, hsa-miR-29a-3p, hsa-miR-6867-5p, hsa-miR-29b-3p, hsa-miR-6797-5p, hsa-miR-4264, hsa-miR-3201, hsa-miR-188-5p, hsa-miR-297, hsa-miR-5088-3p,
hsa-miR-4530, hsa-miR-204-5p, hsa-miR-6507-3p, hsa-miR-526b-3p, hsa-miR-4458, hsa-miR-8485, hsa-miR-6134, hsa-miR-21-5p, hsa-miR-377-3p, hsa-miR-3924, hsa-miR-3158-5p, hsa-miR-6734-3p, hsa-miR-4724-3p, hsa-miR-6844, hsa-miR-130b-5p, hsa-miR-4659a-3p, hsa-miR-24-3p, hsa-miR-548ah-5p, hsa-miR-924, hsa-miR-6862-3p, hsa-miR-101-3p, hsa-miR-3689d, hsa-miR-4776-3p, hsa-miR-1234-3p, hsa-miR-192-5p,
hsa-miR-642a-5p, hsa-let-7e-5p, hsa-miR-580-3p, hsa-miR-455-3p, hsa-miR-4531, hsa-miR-129-1-3p, hsa-miR-6894-5p, hsa-miR-335-5p, hsa-miR-1178-3p, hsa-miR-548c-3p, hsa-miR-106a-5p, hsa-miR-3148, hsa-miR-6864-5p, hsa-miR-520b-3p, hsa-miR-4753-3p, hsa-miR-6817-3p, hsa-miR-3609, hsa-miR-7151-5p, hsa-miR-575, hsa-miR-6749-3p, hsa-miR-6792-3p, hsa-miR-510-5p, hsa-miR-4516, hsa-miR-4738-3p, hsa-miR-1910-5p,
hsa-miR-211-5p, hsa-miR-200c-3p, hsa-miR-190b-5p, hsa-miR-7107-5p, hsa-miR-124-3p, hsa-miR-372-3p, hsa-miR-7515, hsa-miR-152-5p, hsa-miR-642b-5p, hsa-miR-202-3p, hsa-miR-4446-5p, hsa-miR-4668-5p, hsa-miR-4755-5p, hsa-miR-8059, hsa-miR-511-3p, hsa-miR-4739, hsa-miR-5193, hsa-miR-6779-5p, hsa-miR-4524a-3p, hsa-miR-26a-5p, hsa-miR-5002-5p, hsa-miR-367-3p, hsa-miR-181b-5p, hsa-miR-568, hsa-miR-3124-3p,
hsa-miR-1273h-5p, hsa-miR-4685-3p, hsa-miR-6129, hsa-miR-142-5p, hsa-miR-4796-3p, hsa-miR-302a-3p, hsa-miR-512-5p, hsa-miR-6760-5p, hsa-miR-17-5p, hsa-miR-302b-5p, hsa-miR-7706, hsa-miR-625-5p, hsa-miR-4441, hsa-miR-6858-3p, hsa-miR-181c-5p, hsa-miR-302b-3p, hsa-miR-606, hsa-miR-4270, hsa-miR-6859-5p, hsa-miR-216b-3p, hsa-miR-1233-5p, hsa-miR-4271, hsa-miR-3529-3p, hsa-miR-4519, hsa-miR-3175,
hsa-miR-6778-5p, hsa-miR-4433a-3p, hsa-miR-2114-5p, hsa-miR-623, hsa-miR-6856-5p, hsa-miR-4311, hsa-miR-4716-3p, hsa-miR-182-3p, hsa-miR-375-3p, hsa-miR-3197, hsa-miR-6895-5p, hsa-miR-181d-5p, hsa-miR-30b-3p, hsa-miR-627-3p, hsa-miR-223-5p, hsa-miR-6887-5p, hsa-miR-98-3p, hsa-miR-4318, hsa-miR-519d-3p, hsa-miR-3686, hsa-miR-1277-5p, hsa-let-7i-5p, hsa-miR-298, hsa-miR-203a-3p, hsa-miR-659-3p,
hsa-miR-6849-3p, hsa-miR-4640-5p, hsa-miR-190a-5p, hsa-miR-4756-5p, hsa-miR-4768-3p, hsa-miR-6731-5p, hsa-miR-129-5p, hsa-miR-874-3p, hsa-miR-3677-5p, hsa-miR-6072, hsa-miR-634, hsa-miR-92a-3p, hsa-miR-627-5p, hsa-miR-760, hsa-miR-98-5p, hsa-miR-7111-5p, hsa-miR-92b-3p, hsa-let-7b-5p, hsa-miR-3689b-3p, hsa-miR-1249-5p, hsa-miR-4306, hsa-miR-3154, hsa-miR-6785-5p, hsa-miR-3689c, hsa-miR-4695-5p,
hsa-miR-597-3p, hsa-miR-374b-5p, hsa-miR-5197-3p, hsa-miR-4789-5p, hsa-miR-5195-3p, hsa-miR-190a-3p, hsa-miR-340-5p, hsa-miR-320a-3p, hsa-miR-4723-5p, hsa-miR-6780b-3p, hsa-miR-3667-3p, hsa-miR-181a-5p, hsa-miR-25-3p, hsa-miR-302d-3p, hsa-miR-20a-5p, hsa-miR-4639-5p, hsa-miR-363-3p, hsa-miR-4287, hsa-miR-4691-5p, hsa-miR-20b-5p, hsa-miR-4728-5p, hsa-miR-7106-5p, hsa-miR-6873-3p, hsa-miR-4644, hsa-miR-6127,
hsa-miR-3664-3p, hsa-miR-4733-3p, hsa-miR-33b-5p, hsa-miR-4726-5p, hsa-miR-374a-5p, hsa-let-7g-5p, hsa-miR-6130, hsa-miR-16-1-3p, hsa-miR-26b-5p, hsa-miR-4725-3p, hsa-miR-122-5p, hsa-miR-4434, hsa-miR-3680-3p, hsa-miR-302a-5p, hsa-miR-1185-1-3p, hsa-miR-6873-5p, hsa-miR-3179, hsa-miR-369-3p, hsa-miR-4705, hsa-miR-3689a-3p, hsa-miR-1321, hsa-miR-218-1-3p, hsa-miR-302c-3p, hsa-miR-670-3p, hsa-miR-342-3p,
hsa-miR-6799-5p, hsa-miR-605-5p, hsa-let-7f-2-3p, hsa-miR-302e, hsa-miR-4528, hsa-miR-6795-5p, hsa-miR-4475, hsa-miR-106b-5p, hsa-miR-100-3p, hsa-miR-4471, hsa-miR-4485-3p, hsa-miR-4510, hsa-let-7a-3p, hsa-miR-3163, hsa-miR-4693-5p, hsa-miR-6780a-5p, hsa-let-7a-5p, hsa-miR-4659b-3p, hsa-miR-6818-5p, hsa-miR-5590-3p, hsa-let-7d-5p, hsa-miR-6794-5p, hsa-miR-27b-3p, hsa-miR-4500, hsa-miR-1277-3p,
hsa-miR-4662a-5p, hsa-miR-95-3p, hsa-miR-146a-5p, hsa-miR-27a-3p, hsa-miR-5196-3p, hsa-miR-5703, hsa-miR-6783-5p, hsa-miR-4328, hsa-let-7f-5p, hsa-miR-3165, hsa-miR-29c-3p, hsa-miR-5088-5p, hsa-miR-3194-5p, hsa-miR-7845-5p, hsa-miR-5692c, hsa-miR-4437, hsa-miR-32-5p, hsa-miR-6133, hsa-miR-922, hsa-miR-3157-3p, hsa-miR-450a-5p, hsa-miR-130b-3p, hsa-miR-186-5p, hsa-miR-3916, hsa-miR-6784-3p,
hsa-miR-6780b-5p, hsa-miR-4729, hsa-miR-3912-5p, hsa-miR-33a-5p, hsa-miR-129-2-3p, hsa-miR-373-3p, hsa-miR-4678, hsa-miR-410-3p, hsa-miR-22-5p, hsa-miR-4676-5p, hsa-miR-361-3p, hsa-miR-5584-5p, hsa-miR-192-3p, hsa-miR-520a-3p, hsa-miR-1292-5p, hsa-miR-5698, hsa-miR-6782-3p, hsa-miR-4666a-3p, hsa-miR-660-3p, hsa-miR-6802-3p, hsa-miR-6754-5p, hsa-miR-8071, hsa-miR-6818-3p, hsa-miR-6891-3p, hsa-miR-1324,
hsa-miR-93-5p, hsa-miR-6758-5p, hsa-miR-940, hsa-let-7b-3p, hsa-miR-222-5p, hsa-miR-6883-3p, hsa-let-7f-1-3p, hsa-miR-149-3p, hsa-miR-145-5p, hsa-miR-3125, hsa-miR-6866-3p, hsa-miR-520e-3p, hsa-miR-4742-3p, hsa-miR-3121-5p, hsa-miR-513a-5p, hsa-miR-4780, hsa-miR-8085, hsa-miR-4289, hsa-miR-567, hsa-miR-6870-5p, hsa-miR-1185-2-3p, hsa-miR-381-3p, hsa-miR-454-5p, hsa-miR-6793-3p, hsa-miR-5692b,
hsa-miR-6089, hsa-miR-6851-5p, hsa-miR-6883-5p, hsa-miR-520c-3p

microRNA set: protein tyrosine/threonine phosphatase activity (GO:0008330)
